Organism: Mus musculus
Source: MSigDB 2026.2.Mm, Mammalian Phenotype Ontology

Members (9):
Alx1, Bnc2, Ece1, Gas1, Gsc, Mn1, Prrx1, Ptch1, Scube1

Gene list: MP_SMALL_ALISPHENOID_BONE
reduced size of either of the broad curved wing like expanses on each side of the sphenoid bone in adults; may exist independently in the young
Exact source: MP:0004459
